Compounds and their targets, DrugCentral
Organism: Influenza B virus (B/Perth/211/2001)

zanamivir: Neuraminidase (Q3S340; pIC50 8.05; enzyme)
